Organism: Caenorhabditis elegans
Source: WormEnrichr library GO Biological Process 2018
Set type: genes annotated to a Gene Ontology biological process

Genes (10):
ten-1 ina-1 unc-76 cnd-1 fln-1 lin-11 spon-1 mab-20 mup-2 plx-2

Set: axonal fasciculation (GO:0007413)
